Organism: Homo sapiens
Source: Harmonizome dataset PID Pathways
Set type: pathway
Association: protein-pathway associations from curated pathways
Measurement: association by literature curation

Genes (63):
- AATF (apoptosis antagonizing transcription factor)
- ABL1 (ABL proto-oncogene 1, non-receptor tyrosine kinase)
- ATF2 (activating transcription factor 2)
- ATF7 (activating transcription factor 7)
- BGLAP (bone gamma-carboxyglutamate protein)
- BRD2 (bromodomain containing 2)
- CBX4 (chromobox 4)
- CCNA2 (cyclin A2)
- CCND1 (cyclin D1)
- CCND2 (cyclin D2)
- CCND3 (cyclin D3)
- CCNE1 (cyclin E1)
- CDK2 (cyclin dependent kinase 2)
- CDK4 (cyclin dependent kinase 4)
- CDK6 (cyclin dependent kinase 6)
- CDKN1A (cyclin dependent kinase inhibitor 1A)
- CDKN1B (cyclin dependent kinase inhibitor 1B)
- CEBPA (CCAAT enhancer binding protein alpha)
- CEBPB (CCAAT enhancer binding protein beta)
- CEBPD (CCAAT enhancer binding protein delta)
- CKM (creatine kinase, M-type)
- CREBBP (CREB binding lysine acetyltransferase)
- CSF2 (colony stimulating factor 2)
- CTBP1 (C-terminal binding protein 1)
- DNMT1 (DNA methyltransferase 1)
- E2F1 (E2F transcription factor 1)
- E2F2 (E2F transcription factor 2)
- E2F3 (E2F transcription factor 3)
- E2F4 (E2F transcription factor 4)
- ELF1 (E74 like ETS transcription factor 1)
- EP300 (EP300 lysine acetyltransferase)
- GSC (goosecoid homeobox)
- HDAC1 (histone deacetylase 1)
- HDAC3 (histone deacetylase 3)
- JUN (Jun proto-oncogene, AP-1 transcription factor subunit)
- MAPK11 (mitogen-activated protein kinase 11)
- MAPK14 (mitogen-activated protein kinase 14)
- MAPK9 (mitogen-activated protein kinase 9)
- MDM2 (MDM2 proto-oncogene)
- MEF2C (myocyte enhancer factor 2C)
- MET (MET proto-oncogene, receptor tyrosine kinase)
- MITF (melanocyte inducing transcription factor)
- MYOD1 (myogenic differentiation 1)
- PAX3 (paired box 3)
- PPARG (peroxisome proliferator activated receptor gamma)
- PPP2CA (protein phosphatase 2 catalytic subunit alpha)
- RAF1 (Raf-1 proto-oncogene, serine/threonine kinase)
- RB1 (RB transcriptional corepressor 1)
- RBBP4 (RB binding protein 4, chromatin remodeling factor)
- RBP2 (retinol binding protein 2)
- RUNX2 (RUNX family transcription factor 2)
- SFTPD (surfactant protein D)
- SIRT1 (sirtuin 1)
- SKP2 (S-phase kinase associated protein 2)
- SMARCA4 (SWI/SNF related BAF chromatin remodeling complex subunit ATPase 4)
- SMARCB1 (SWI/SNF related BAF chromatin remodeling complex subunit B1)
- SPI1 (Spi-1 proto-oncogene)
- SUV39H1 (SUV39H1 histone lysine methyltransferase)
- TAF1 (TATA-box binding protein associated factor 1)
- TBP (TATA-box binding protein)
- TFDP1 (transcription factor Dp-1)
- TGFB2 (transforming growth factor beta 2)
- UBTF (upstream binding transcription factor)

Gene list: Regulation of retinoblastoma protein
Link: http://public.ndexbio.org/#/network/407a3468-6195-11e5-8ac5-06603eb7f303
